Phenotype: enhanced active avoidance behavior
Species: Mus musculus
Database: Mouse Genome Informatics, Mammalian Phenotype annotations of single-gene genotypes
Description: enhanced ability to escape a hostile environment to actively avoid the unpleasant or punishing stimuli ( e.g. shock) previously encountered in this environment
Identifier: MP:0012294
Synonyms: enhanced active avoidance behaviour
Parent terms: is a abnormal active avoidance behavior; is a enhanced avoidance learning behavior

Genes whose perturbation gives this phenotype (1):
- Wfs1 (wolframin ER transmembrane glycoprotein): Wfs1<tm1Yoka>/Wfs1<tm1Yoka> PMID:18343518
